Organism: Homo sapiens
Source: GenCC gene-disease validity submissions

Genes (1):
- SMOC2 (SPARC related modular calcium binding 2): supportive (autosomal recessive, Orphanet) PMID:22152679; strong (autosomal recessive, PanelApp Australia) PMID:22152679 PMID:23317772

Disease: atypical dentin dysplasia due to SMOC2 deficiency
Identifier: MONDO:0017819
